microRNA set: C16orf74
Species: Homo sapiens
Database: miEAA, miRTarBase mature

microRNAs (5):
hsa-miR-3194-5p hsa-miR-4722-5p hsa-miR-505-5p hsa-miR-6165 hsa-miR-6858-3p
